Disease: Charcot-Marie-Tooth disease type 4A
Species: Drosophila melanogaster
Database: Alliance of Genome Resources disease annotations
Description: A Charcot-Marie-Tooth disease type 4 that has material basis in mutation in the gene encoding ganglioside-induced differentiation-associated protein-1 (GDAP1) on chromosome 8q21.
Identifier: DOID:0110185
Synonyms: Charcot-Marie-Tooth disease, demyelinating, autosomal recessive, type 4A; Charcot-Marie-Tooth disease, demyelinating, type 4A; Charcot-Marie-Tooth neuropathy type 4A; CMT4A
Parent terms: is a Charcot-Marie-Tooth disease type 4; is a autosomal recessive disease
Evidence codes: IEA electronic annotation

Associated genes (1):
- Gdap1 (Gdap1): implicated via orthology, IEA based on GDAP1 (Hsa)
